Organism: Homo sapiens
Source: Harmonizome dataset PFOCR Pathway Figure Associations 2023
Set type: pathway

Genes (31):
MAPK8 SORBS1 IGF1R IRS2 RAF1 PDPK1 MINK1 RAPGEF1 SLC2A4 PTPN11 PFKL LIPE MAP2K7 PRKCA PIK3CD CBLC MAPK12 SRF MAPK4 GYS1 RHEB SOCS3 INSR EHD1 MAP4K4
VAMP2 PIK3CA EIF4E IKBKB PRKCQ PIK3R1

Gene list: PMC2719801__F2
Gene Expression in Skeletal Muscle Biopsies from People with Type 2 Diabetes and Relatives: Differential Regulation of Insulin Signaling Pathways (Pathway Figure Optical Character Recognition, )
Study: PMC2719801
Link: https://pfocr.wikipathways.org/figures/PMC2719801__F2.html
